GO term: regulation of phosphatidylinositol 3-kinase/protein kinase B signal transduction
Species: Gallus gallus
Database: Gene Ontology annotations
Description: Any process that modulates the frequency, rate or extent of phosphatidylinositol 3-kinase/protein kinase B signal transduction.
Identifier: GO:0051896
Synonyms: regulation of phosphatidylinositol 3-kinase signaling/protein kinase B signal transduction; regulation of PI3K-PKB/Akt pathway; regulation of PI3K/Akt signal transduction; regulation of PI3K/PKB signal transduction
Parent terms: is a regulation of intracellular signal transduction
Regulates: regulates phosphatidylinositol 3-kinase/protein kinase B signal transduction
Child terms with annotated genes: positive regulation of phosphatidylinositol 3-kinase/protein kinase B signal transduction (87); negative regulation of phosphatidylinositol 3-kinase/protein kinase B signal transduction (30)
Aspect: biological process
Evidence codes: IBA biological aspect of ancestor; IEA electronic annotation

Genes annotated directly (5):
- INPP4A (inositol polyphosphate-4-phosphatase type I A): involved in, IBA
- INPP4B (inositol polyphosphate-4-phosphatase type II B): involved in, IBA
- PPP1R16B (protein phosphatase 1 regulatory subunit 16B): involved in, IBA; IEA
- PTEN (phosphatase and tensin homolog): involved in, IBA
- PTPN13 (protein tyrosine phosphatase, non-receptor type 13): involved in, IBA; IEA

Genes annotated directly: involved in, IEA (4):
- CEP55 (centrosomal protein 55)
- MTOR (mechanistic target of rapamycin)
- NTRK2 (neurotrophic receptor tyrosine kinase 2)
- RAPGEF3 (Rap guanine nucleotide exchange factor 3)

Further genes annotated to more specific terms (113):
C1QBP, RELN, PDGFC, ITGB1BP1, SRC, EPHA7, FERMT2, DDR2, TWIST1, PARK7, RUBCN, THBS1, LEMD2, SEMA3E, IGF1R, MAZ, E1BRA4, IGF2, MYDGF, PDCD6, SIRT1, PRR5L, INSR, GPER1, IGF1,
DAB2IP, EPHA8, HGF, EGF, USP49, FLCN, DAG1, FLT1, IL1RL2, TGFB2, RYK, FGFR1, PINK1, PHLPP1, PTPRJ, NTRK3, PLEKHA1, SH2B3, NKX3-1, MSTN, FKBP5, CBL, HCLS1, RET, LOC107050724,
TMCO3, FSHR, HPSE, NEDD4, TREM2, MFHAS1, GLTSCR2, MUL1, FGR, PTPN6, EXTL3, CALCR, INPP5K, FGFR3, RAMP3, BANK1, NTRK1, DDR1, AXL, PDGFD, CSF1R, SPRY2, VAV3, PROS1, HBEGF,
ADRA2B, MST1R, PIK3AP1, RACK1, HYAL2, ADRA2A, PRR5, KDR, NGF, FN1, CASS4, BAG4, A0A8V0YJ50, AMBRA1, UNC5B, CCDC88A, SLC9A3R1, PDGFRB, PECAM1, PIK3R5, LAMA1, CPNE1, JAK2, SEMA4D, STOX1,
AGT, PIK3IP1, LIN28A, SFRP5, WDR91, GATA3, MYOC, PRKD1, TEK, PPP2CA, ITGB1, EGFR, GAS6
